Annona cherimola: curated Gene Ontology annotations
Source: UniProt-GOA
Evidence codes: IDA direct assay

defense response (biological process, GO:0006952)
- P85002 (Cyclopeptide F): involved in, IDA PMID:16040066
- P85003 (Cyclopeptide E): involved in, IDA PMID:16040066
